Transcription factor: Ctcfl (CCCTC-binding factor like) (part 2 of 3)
Species: Mus musculus
Database: TFLink, small- and large-scale evidence

Targets, continued:
Il1r1, Hdac4, Nol4l, Gprasp3, Poglut1, Spsb2, Cdh2, Rab34, Hoxa2, Mbd6, Nudt17, Gtf2a2, Sec24b, Atp1b3, F2rl3, Ctsc, Lzic, Chfr, Tpt1, Mrpl23, Eeig2, Polr2e, Ttll5, Kiaa0895, P2rx7,
Rubcnl, Brca1, Crocc, Figla, Hnrnpll, Tnfaip1, Pus10, Cdpf1, Rbm14, St6gal2, Ogfod1, Eps15, Ak2, Slc25a34, Mllt11, Psmg1, Ppp1r36, Psme1, Ephx4, Arl15, Cdc26, Mul1, Crybb3, Tmem169, Vav2,
Brinp2, Hira, Hmgn3, Cfap69, Ugcg, Ankrd39, Tmed8, Aloxe3, Abcb8, Ube2q2, Tspoap1, Brd4, Ero1a, Fbxl8, Uros, Umad1, Slc25a3, Acot7, Btf3, Txnip, Sfn, Phip, Tmed10, Pnpla3, Ufsp2,
Cbx8, Mc3r, Lgmn, C1ql2, Gdf9, Kcnb1, Inpp5a, Dpp6, Dvl3, Snrpc, Stat3, Rnf7, Smo, Scamp5, Ppp1r18, Trmt2b, Afap1, Casp7, Gm3468, Gen1, Tmem68, Uxs1, Rragc, Phyhd1, Nsmce3,
Tbc1d32, Sema5b, Ddx20, 1110004F10Rik, Lsm7, Pusl1, Cyb5d2, Ppp1cb, Slc35f1, Ric1, Cdc7, Cox4i1, Dynll1, Wdr38, Rhobtb1, Sdccag8, Slc25a12, Rplp2, Brat1, Bik, Epc2, Ears2, Dhx16, Ccnq, Fgfr1op2,
Elp6, Rpgr, Abcc3, Mak, Agbl4, Hif3a, Pigw, Primpol, Pkig, Odad2, Zfp28, Aasdh, Dnajc21, Timeless, Eif2ak4, Mapk8ip1, Ago4, Abcc5, Slc6a19, Bag1, Tmem150c, A930002H24Rik, Pitx1, Aarsd1, Sin3a,
Sh2d6, Cpox, Cebpzos, Prkch, Rbmxl1, Txnl1, Nsmf, Micu2, Adamts10, Snap47, Nosip, Tnpo2, Rpl7a, Hapln4, Wdr82, Cmc1, Sf3a2, Nr2c2ap, Pcolce2, Grem1, Gm43738, Tefm, Wtip, B3gat2, Nfkb2,
Tsku, Mettl23, Man2a2, Mtch2, Polr2l, Mc1r, Eno1, Glmn, Rom1, Setx, Slx4ip, Agk, Col26a1, Hmx3, Matn3, Fbxo41, Ncapd2, Ina, Vezt, Map3k1, Gbp4, Baiap2l2, Nubpl, Slc44a3, Uap1l1,
Fam161a, Trmt5, Ppp4r4, Adcy5, Ier3ip1, Capza1, Tra2b, Map2, Tmem170b, Plcd3, Rogdi, Csmd3, 4930558K02Rik, Gm37240, Exoc7, Rora, Jade2, Oard1, Tmem65, Eif3g, Hspa14, Tmem208, Lztr1, Asns, Pkd2,
Rev3l, Arsg, Rwdd3, Pomt1, Eif2ak3, Otos, Cmc4, Ttc13, Kdm3a, Ttyh2, Frmd3, Polr2f, Fntb, Isy1, Rusc1, Slc38a10, Dhx9, 1700018B08Rik, Camkk2, Wdr45b, Rasd2, Mrpl39, Lck, Imp4, Cdh4,
Dusp10, Zfp354c, Mpv17l2, Ascc3, Rims3, Prpf38a, Garem2, Ppp2r5b, Slc22a16, Pals1, Fnip2, Tmem234, Dag1, Cdc5l, Hdac10, Usp18, Aspscr1, Slc10a7, Igsf10, Pard6b, Fam114a1, Cd2ap, Mboat1, H2-T13, Ywhah,
Myzap, Jhy, Fkbp4, Serpinh1, Mcm8, Nemp1, Prpf18, Senp1, Atg16l2, Tbk1, Chrnb1, Il4ra, Prune1, Ccno, Tmem39a, Zfp60, Ccdc171, Gfod1, Bnip1, Ccdc127, Pten, Utp3, Hfe, 1700064H15Rik, Napg,
Pea15a, Card10, Tsen15, Ctu2, Kctd2, Ugdh, Pcdh9, Hmgn2, Luzp1, Btbd1, Psmb9, H2bc3, Atp13a1, Mycn, Gng2, Gnptg, Napepld, Smg9, Nectin2, Senp3, Gas1, Prrt1, Arnt, Ormdl1, Dpm1,
Spns1, Vps4b, Yjefn3, Rcn2, L2hgdh, Ppard, Rnpepl1, Sez6, Hmgn1, Etf1, Efcab15, Nup214, Gucd1, Cdh23, Il12b, Cisd1, Osbp, Spred1, Pbp2, Spag17, Itpr3, B3gat3, Spon1, Sdk1, Gabpb1,
Ppp4r1, Sh3bp1, Dync1h1, Nrg2, Twf2, Tardbp, Piezo1, Agpat2, Smim19, Myl10, Gprc5a, Pdlim2, Thoc6, Zfp597, Pfkfb2, Stard10, Mfhas1, Spmip7, Plekhh1, Ankrd23, 2900026A02Rik, Gm10715, Slc25a14, Dll1, Tshz3,
Phldb2, Parp12, Xxylt1, Vsig10, Kcnb2, Hbq1b, Myc, Lypla1, Sesn3, Dctn6, Dcbld1, Itpr1, Mxd3, Bend6, Endov, Mgll, Akap10, Fbxo11, Ipo13, Eif2s1, Slc39a3, Cdx2, Tbl1x, Parpbp, Upf1,
Rusc2, Cpt2, Tet3, Kitl, Naa30, Gm9955, Man1b1, Coq4, Apba2, Prss12, Naa35, Cask, Eif2b2, Yars2, Bmyc, Gfer, Ptpn13, Otud5, Rpp40, Foxn3, Gsdme, Syngr1, 4933408J17Rik, Igfbp3, Dbr1,
Gins2, Ncoa7, Wwc1, Ern1, Sgms1, Tsc2, Surf6, Socs4, Popdc3, Ndufb7, Hmcn1, Ccdc90b, Atp6v0e, Pigz, Dll3, Mia3, Grcc10, Rspry1, Haus6, Cenpi, Tal2, Bpnt1, Nagpa, Rsph1, Cfap298,
Tpra1, Fign, Sh3bp5l, Large2, Mdn1, Rsrc1, Cdr2, Abcg1, Fancg, Srsf11, Trappc14, Cox20, Gm3739, Lrr1, Lats2, Tmem26, Il18r1, Tmem215, Mief2, Sap25, Wscd1, Afg2a, St7, Asb10, Pdhb,
Polk, Kremen2, Otub2, Gdpd2, Etv3, Sra1, Inka2, Ift25, Yipf6, Mterf3, Ppp1ca, Nfe2l1, Akap11, Asb3, Bcs1l, Dus1l, Hoxa7, Nck1, Dph1, Ptdss2, Itga2b, Twsg1, Gm9837, Nploc4, Tmem50b,
Gpr176, Dtx3l, Shld2, Galt, Orc4, Rnf216, Slc40a1, Lmo2, Tesmin, Ephb2, Ints7, Dop1a, Rsl1d1, Uqcc2, Wfdc3, Thy1, Lnpk, Nop16, Pik3c2a, Bax, Arrdc4, Clcn5, Cyth1, Atp6v1g2, Slc39a4,
Insyn1, Cstf3, Prim2, Otud1, Pigq, Ppp3r1, Cc2d2a, Ttll3, Spg21, Cdca2, Casc3, Hipk3, Shprh, Ppp1r21, Cspg4, Grep1, Tnfsf9, Dnajc17, Tspan1, Lrrc4b, Tmem127, Galnt17, Slf2, Malt1, Cdx1,
Arsb, Vmac, Faap20, Nat10, Clhc1, Fhl4, Myo3a, Ralgds, Gnl1, Me2, Pgk1, Emb, Pot1a, Denr, Cypt12, Tmem9, Mreg, Clstn2, Pkm, Eri1, Hjurp, Mgat5, Pms1, Syn2, Col16a1,
Kcnh4, Myo9b, Bop1, Yju2b, Sult5a1, Spc24, Zbtb4, Dhx37, Xrcc2, Dzank1, Stag2, Bfar, Tbc1d14, Rhbdl1, Rin1, Ebf4, Map1lc3b, Insl3, Fam227b, Creld1, Ivns1abp, Sos1, Tbc1d9, Pebp1, Mettl26,
Arl6ip1, Tyro3, Bsx, Exosc3, Rpl10a, Prss32, Ube2q2l, Tap1, Msto1, Hmgcr, Itpa, Reep3, Ghsr, Tsr2, Capn8, Cox11, Setd3, Itm2c, Zbtb7c, Adck2, Tle6, Plxnd1, Rnf44, Ppm1g, Mrps27,
Ppp1r13b, Mafk, Hrh1, Cyp27a1, Pygo2, Ddx51, Psap, Alms1, Suclg2, Golga5, Efcc1, Yy1, Pigc, Gabpa, Lrrc27, Catsperd, Mafg, Tmem125, Trappc11, Fbl, Telo2, C2cd5, Sack1e, Pitrm1, Mmadhc,
1700012B07Rik, Pibf1, Lrig3, Nceh1, Csrp2, Snrpe, Flot2, Pdzd2, Pomgnt1, Itga10, Zswim8, Tmem106b, Cherp, Wbp1, Kmt5a, Wdfy1, Spef1l, Elmod3, Cyp1b1, Tmem131l, Ccdc88c, Eogt, Syt6, Acadsb, Id1,
Gata2, Hsp90ab1, Gm10306, Napa, Lyrm2, Rassf2, Hyal2, Vps51, Pfkl, Dhrs11, Pgm1, Saxo5, Rgs11, Ints1, Akt1, Hadha, Mfn2, Lin54, Ell3, Cacfd1, Wdr90, Mrpl41, Hnrnph1, Xpot, Gan,
Ppp1r1b, Nck2, Tnk1, Peli1, Eef2k, Zfyve26, Agxt, Ndufa11, Rps14, Ctbp2, Lbx1, Efhc1, Nr6a1, Macrod1, Arid3c, Hs6st1, Gnptab, Smyd2, Gm5148, Kcnk7, Selenom, Fbxo10, Tmc7, Cpsf1, Slk,
Eif4a1, Mxi1, Dapk1, Polb, Lpcat2, Mal, Dnajc13, Hras, Acsl1, 9030612E09Rik, Zmynd12, Ttc3, Dhx58, Clcf1, Col11a2, Intu, Lrp11, Fbxo44, Tor1b, Gde1, Kcnj3, Dysf, Heyl, Clpp, Dync2i1,
Mrpl28, Vamp3, Zfp184, Atp6v0a1, Tspan4, Kif9, Tmem39b, Marchf8, Usp22, Gpank1, Plekha7, Alg11, Gm28374, Fam219b, Osmr, Slc7a7, H2-K1, Sec22c, Lepr, Mapk8, Pigv, Psmd12, Mettl9, Gmfb, Scarb2,
Rap1gap, Puf60, Nap1l1, Plekho2, Pdap1, Pim2, Rbms1, Pcmtd1, Bmp1, Mmel1, Fastkd3, Hlcs, Gm21985, Nhej1, Zfp68, Borcs7, Igfbp4, Pde11a, Etfb, Zfp39, Cul1, Abcc10, Dipk1a, Spc25, Spdya,
Rsph3b, Zfp142, Enox1, Lin7c, Sar1b, Dchs1, Aif1l, Zc3h10, Rpf2, Cdc40, Pdzd9, Hmx1, Kpnb1, Galnt2, Bud23, Psen1, Vapa, Zcchc10, Trmt10a, Mad2l1, Syt10, Atp5f1e, Naga, Gli2, Fndc3a,
Ly75, Cpne8, Ccdc126, Alkal2, Dnaaf1, Mrpl2, Scd2, Fbxo22, Tmc8, Swi5, Flvcr2, Lrrk1, Net1, Ggt7, 1700001O22Rik, Mms19, Ptch2, Sstr5, Zfp644, Slc24a2, Thoc7, Six6, Gale, Gm10961, Keap1,
Fam169a, Gm10392, Usp42, Insig2, Pdk4, Pidd1, Stoml2, Tiam1, Ttc34, Ttc7, Mrpl17, Lmbr1, Rab22a, Prkcz, Lef1, Fsd1, Bag5, Hoxc13, Zfp618, Armc2, Txnrd3, C2cd2, Cryzl2, Ankrd13a, Sohlh1,
Btbd8, Katnal1, Vta1, Eps15l1, Gbf1, Fads2, Snrpa, Shroom1, Xrcc5, Htra2, Zbtb20, Bche, Bckdha, Exo1, Phf8, Huwe1, Large1, Ube2v2, Acacb, Rbm12b1, Rpusd3, Sart1, Rps12, Zfp593, Nxf1,
Pura, Mrpl14, Ssbp4, Zfp1, Rdm1, Ikbkb, Lpcat1, Pyy, Stk35, Eif5a2, Olfml2a, Gm11444, Fiz1, Spag7, Rps6ka3, Gdap2, Pphln1, Castor1, Top2b, Isca1, Ccdc74a, Rnaset2b, Smc2, Cnn3, Thg1l,
Caprin2, Carmil1, Cchcr1, Grk4, Lrp6, Npr2, Mrpl42, Mical2, Atp10d, Maml3, Iqck, Lhfpl6, Gadd45b, Tulp3, Foxq1, Nfkb1, Slc39a10, Pbx4, Zfp239, Dusp3, Uspl1, Epha6, Syce1, Dnajc11, Cep76,
Rcc2, Tusc2, Atg9a, Tead3, Rgma, Tada2a, Grik5, Batf3, Alg2, Ubxn7, Trpm3, Slc30a9, Dbndd2, Abhd12, Cox14, Ptprd, Sh3glb1, Mtdh, Myl6, Tiparp, Ddx23, Eps8, Necap1, Nectin1, Rnf217,
Commd10, Spi1, Mrps14, Tulp1, Slc75a1, Sall4, Rad18, Ssu2, Mpo, Pdia5, Plxna3, Oma1, Tmem184b, Ap3m2, Fam91a1, Ccdc73, Prop1, Med25, C1qtnf1, Ppil3, Foxp4, Ptprn, Hhex, Atg7, Ckap4,
Fam120c, Gpn2, Pias1, Actr5, Rac3, Rlf, Mmp25, Ppp1r13l, Slc37a2, Depdc7, Gm28047, Rac2, Plekho1, Ccdc120, Shank3, Mindy4, Tfdp2, Brms1l, Actl6a, Dync1li2, Card14, Lrrc41, Eps8l2, Pank2, Naa16,
Hsd17b12, Ptch1, Btg1, Ift46, Nup54, Dmxl1, Rab11fip4, Swap70, Tubgcp6, Cacng2, Ube3c, Skor2, Lamc2, Cyb5r3, Mfsd2a, Lag3, Tmem267, Entrep1, Mest, Leng8, Macroh2a2, Stam2, Tgfbi, Il1rap, Vps41,
Gpr107, Mylip, Supt3, Naca, Crybg2, Cxcl5, Mrpl13, Cryba2, Blmh, Cks2, Htatsf1, Polr3g, Scap, Crtc2, Trmt9b, Fam219a, Rpl7l1, Pced1a, B4galt3, Ccn4, Timm29, Srsf4, Brdt, Lmntd1, Pcgf3,
Lpin2, Cd248, Adam10, Lasp1, Map3k12, Aspa, Golim4, Zbed6, Nsg1, Armh3, Cecr2, Reep5, Kcnh2, Ppib, Topaz1, Adamts12, Rras2, Eif2s3x, Ywhag, Lin9, Unc13a, Guca2b, Rhot1, Wdr73, Dhx35,
Phf1, Toe1, Nkrf, Dact3, Ccdc146, Tuba4a, Prkcg, Gpr146, Abraxas1, Msh4, Slc22a14, Zfp11, Acvr2a, Fcf1, Ephb1, Rabif, Rpl36a, Grn, Abca7, Slc4a1, Pcyt1a, Nipa2, Lrwd1, Fam90a1b, Kcnh5,
Mrps11, Stradb, Lif, Tent4a, Cyld, Bclaf3, Lhfpl7, Bbc3, Has3, Zbtb33, Tnk2, Srr, Kcnk2, Mxra7, Ranbp9, Eml4, Stk24, Ppp1r12a, Polr3d, Dennd4b, Trim44, Cpped1, Tnnt2, Ca13, Cln5,
Dna2, Amotl1, Adad1, Arhgap42, Tnfrsf1a, Uqcrq, Psmc5, Ccdc50, Jmjd8, Adcy8, Ppp1r8, Ube2n, Pisd, Cd151, Sh3rf3, Grik2, Caskin2, Foxo6, Rwdd2b, Pom121l12, Smarcc2, Snx15, Ccdc85b, Hps4, Msx1,
Lmnb2, Klhl32, Gpr55, Cul5, Zfr, Atp9b, Tnnt1, Plxna2, Cldnd1, Atpaf2, Lamb3, Zbtb14, Rint1, Dolpp1, Ier5l, Trpc6, Ndc1, Glis3, Kcnd3, Lyst, Itgav, Trmt11, Fitm2, Atp5pf, Klf5,
Ggh, Klhl35, Gpx4, Xkr8, Copz2, Wipf3, Cggbp1, Sntg2, Shkbp1, Npy, Msh2, Adam12, Otud4, Cdkl5, Nudt4, Cdkn1a, Gdpd5, Zc3h18, Svbp, Kcnq3, Myo9a, Isg20l2, Mrpl54, Adamts9, Fgd5,
Atp5mc2, Gps1, Tnfaip8, Cfap58, Cacna1g, Ttll12, Mphosph6, Pacsin1, Tapbp, Zfp580, Ankrd35, Cerk, Ctps2, Krt13, Cxcr4, Snx25, L1cam, Zfp846, Arid4b, Svil, Tbrg1, Bbx, Gzf1, Kctd3, Pros1,
Dlg3, 4930523C07Rik, Dtnb, Dynlt1, Rab1b, P2rx6, Pxdn, Bphl, Slc20a1, Wipi1, Arhgap23, Rbm17, Rab21, Babam2, Mtrr, Exd2, Ebf2, Nifk, Sh3bp5, Slc35a2, Mrpl46, Arfgap3, Impa1, Stip1, Pik3r2,
Eef2kmt, Bms1, Slc4a2, Sgk3, Tmem178b, Fstl3, Aven, Cul9, Tcf3, Hacd3, Tmem52, Mlf1, Dpysl5, Tbca, Asah1, Ski, Chd1l, Kbtbd3, Rfc2, Aimp1, Tamm41, Rdh11, Idh3a, Mastl, Plekha6,
Hnrnpa0, Bltp3a, Susd6, Naa25, Rgs8, Hpf1, Sema3e, Eif3h, Pkib, Emc3, Gm5475, Cog3, Acad11, Snhg11, Dtwd2, Tbcd, Rcor2, Synj1, Gemin5, Dleu7, Hpcal1, Ccdc63, Wwc2, Alkal1, Asf1b,
Trp53rka, Peg12, Gxylt2, Vps26c, Seh1l, Foxl3, Amdhd2, Rab36, Abcc4, P2rx3, Celf6, Swsap1, Mrpl3, Rpa3, Pnkd, Maff, Epb41l2, Ptpre, Sfrp5, Tpm4, Cebpg, Fam25a, Lhx2, Alad, Fmnl2,
Lcorl, Adrb1, LTO1, Slc5a11, Cyfip1, Mapk9, Gm29609, Zfas1, Cmtm1, Prrx2, Hnrnpf, Rtca, Dnai1, Nudt16, Ino80e, Prepl, Zpr1, Capza2, Arhgef12, Pdpn, Mgarp, Vsnl1, Tnip2, Kif21a, Tnfaip3,
Klhl15, Cimip5, Phf2, Homer1, Tle1, Trafd1, Spata1, Ndufb2, Mks1, Casp2, Shq1, Mapkapk5, Glud1, Tbx2, Zfp277, Snx27, Ppm1a, Sema3g, Gm20431, Gorasp1, Ubn2, Sord, Bmp2k, Amh, Mamstr,
Rap1gds1, Gm20517, Sox6, H1f0, Cep164, Cdk13, Rasal2, Cdk10, Mpp3, Rheb, Pdp2, Tmem275, Rnf122, Ccdc38, Lrrk2, Nptx1, Psmd5, Nedd1, Fah, Rps15, Coq8b, Gfpt2, Rbbp7, Pde7a, Pkn3,
Chrna4, Lrrc23, Cops3, Nup58, Pon2, Vps11, Hoxa5, Pgghg, Rhoc, Trp53inp2, Hrk, Nobox, Pou2af3, Itga7, Adgrl3, Tnfaip8l3, Tbccd1, Sco1, Bcl3, Eaf2, Myh10, Nbl1, Tmem247, Smdt1, Socs2,
Fam76a, Tifa, Prdm12, Tecpr1, Fosl2, Maea, Tmem233, Ttc19, Slc16a12, Rbck1, Atg4b, Fubp3, Pofut1, Adam9, Trim13, Esyt2, Arpin, Slc27a4, Tubg1, Trip4, Tbr1, Col5a3, Slc12a9, Pus7l, Usp37,
Mtfr1l, Gpr62, Kif3a, Zfp526, Usp1, Gda, Setd1a, Fkbp10, Cacna1b, Nmnat2, Txndc16, Pbx3, Stx3, Sec14l1, Plscr1, Tas1r1, Arhgef17, Vipas39, Ndufa10, Lrpprc, Nek7, Foxb2, Zc3h6, Cfl1, Rexo1,
Serpini1, Abca3, Hars1, Sipa1l3, Pik3r4, Supt4a, Bmp4, Igsf9b, Cryz, Arid2, Alg13, Prdm10, Galr3, Septin10, Slc37a4, Pakap, Tent4b, Slain2, Nsmce1, Nkain1, Hk1, Gab3, Slc37a3, Suv39h2, Tmem128,
Rad54l2, Pspc1, Lhfpl3, Slc7a10, Ppm1n, Dhx29, Ribc2, Dnaja3, Twf1, Ror1, Med22, Hgsnat, Kars1, Gramd1a, Chrnb2, Mdga2, Bsn, Det1, Nudt19, Erlec1, Atoh8, Trak2, Plin3, Syncrip, Tox4,
Psma6, Bicdl1, Fbxo36, Kirrel3, Frat1, Ric8b, Limk2, Adamts1, Ero1b, Tmem178, Adgra3, Gpx1, Naxd, Chadl, Ier3, Hp1bp3, BC024978, Slc30a7, Otx1, Orc5, Rps26, Pear1, Tvp23b, Fam43a, Klf3,
Tesk1, Phykpl, Psma3, Polr1has, Purb, Psmd14, Txn1, Pik3r5, Las1l, Cope, Ift81, Slc6a2, Mycbp2, Pole, Mdp1, Cops7a, Foxred2, Fxn, Hps5, Ppm1f, Nelfb, Malsu1, Ciapin1, Retreg3, Notch3,
Lrrc3, Nnt, Ift54, Gm3336, Dusp12, Map3k20, Lias, Cacna1e, Phlpp1, Pdia3, Akt3, Slx9, Gpr85, Kdm6b, Diaph1, Reps1, Pi16, Hes6, Acbd6, Fsip1, Noa1, Pou4f1, Ogfr, Dtx2, Tomm40,
Parg, Slitrk3, Timm17a, Meig1, Qser1, Cacng3, Jpt2, Slc4a8, Glrx5, Phf20l1, Gk, Lrrc58, Slc30a6, Dhx15, Tle4, Erich1, Cops8, Prpf31, Ehd4, Trp53inp1, 1700020N01Rik, Tmem8b, Ankhd1, Tmem41b, Itga9,
Map3k21, Flrt2, Amz1, Pcdh1, Csk, Dpy19l4, Tango2, Kctd11, Hdgf, Fbxw4, Fth1, Dnajc6, Mtif2, Rabggta, Gga2, Tm2d2, Trim23, Anapc7, Tbc1d15, Trim28, Pdlim7, Hs2st1, Pip4p1, Dus2, Rif1,
Secisbp2, Abcb6, Kctd15, Greb1l, Eif3a, Thumpd1, Hirip3, Pgs1, Zfp207, Frs2, Ano10, Zfp266, Zc3h12a, Cnot6l, Eprs1, Prpf39, Vamp2, Ep400, A730071L15Rik, Tcea1, Try5, Gspt1, Ldb1, Lrrc24, Crls1,
Kdelr2, Ereg, Mast4, Sema7a, Ube2v1, Zbtb7b, Rnf166, Xpo5, Aamdc, Morn1, Tcerg1, Steap3, Isl1, Htr2c, Trp53, Clba1, Aif1, Rbm15, Pet100, Tmem62, Meis2, Deup1, Agtpbp1, Spef2, Tmem33,
Depdc5, Elavl4, Zscan21, Tmem107, Mpnd, Wdr4, Cnot3, Tatdn2, Ninl, Nfkbie, Grem2, Safb2, Zfp251, Unc79, R3hcc1l, Taf6, Dnase1l1, Coq9, Mtf2, Nudt9, Kdg4, Atp5mc1, Ehbp1l1, Wiz, Nktr,
Gm20695, Gm10775, Nanos1, Dedd, Rab3a, Chpt1, Chst5, Casd1, Klhdc8a, Mlkl, Sav1, Spata6, Oaf, Wdr95, Gpn3, Yy2, Rnaseh2b, Ldlrad3, Rap2a, Rell1, Pacs2, Dixdc1, Cntn5, Pcsk5, Pcmtd2,
Dennd2d, Tomm22, Urb2, Matcap1, Plekhd1, Mcam, Rasl2-9, Klhdc8b, Ncdn, Id4, Lmna, Ppp1r12c, Hdhd2, Rpap1, Lima1, 4930535I16Rik, Ube2r2, Pcdh18, Cdc42se1, Mafa, Sox7, Pdcd6ip, Myh6, Ism2, Egflam,
Kif13b, Nfix, Nutf2, Dcun1d4, Serbp1, Gar1, Rai1, Pkn1, Adamts8, Ythdf2, Nudt8, Ccdc43, Wnt9a, Cyb561a3, Snapc2, Cdkl1, Carnmt1, Nmbr, Trappc10, Ranbp1, Drc10, Ptp4a1, Ik, Iqsec3, Dapk2,
Copz1, Tatdn1, Smim14, Nat9, Fkbp5, Slc7a2, Mchr1, Ftsj3, Col11a1, Tmem86b, Trim3, Stxbp1, Kat6a, Agbl3, Foxn1, Adar, Tie1, Garre1, Dgkz, Pabir2, Timm10b, Spdef, Nars2, Bcap29, Zdhhc14,
Cycs, Zfp607b, Pcdha10, Igsf9, Snx5, Arsa, Tmie, Gpbp1l1, Stac2, Myo1c, Myo1a, Pdpk1, Zfp661, Gal3st1, Man2a1, Oas2, Lacc1, Lbr, Gna12, Diras1, Fhdc1, Disp2, Fbxo25, Ccdc121rt3, Cited2,
Lrp10, Sap30l, Ppp1r7, Pgap6, Xkr6, Spata6l, Sun3, Pdgfa, H2bc4, Trim29, Ttc21a, Tgif1, Tesc, Fam149b, Gse1, Ripor3, Mei4, Lrrc57, Lonp2, Cacna2d1, Wdr59, Hmcn2, Noc2l, Atad3a, Zbtb21,
Cep120, Pik3ip1, Dnmt1, Aldoart2, Hcn1, Rpp25l, Mphosph9, Get1, Trim27, Prcp, Sp3, Lgr5, Tmem175, Naa15, Prr16, Cyb561d1, Ctdsp1, Mtmr1, Prpf6, Ccdc184, Ctsa, Peds1, Mcat, Rapgef1, Birc5,
Cenph, Zfp236, Lsm4, Pfn4, Ube2w, Spata7, BC106179, Slc5a1, Fam3a, Cep57l1, Ankrd34a, Cep41, Tmem259, Myo18b, H3c2, Timm8b, Trio, Fgf10, Lrrc1, Cilk1, Larp6, Camk1, Rcor3, Rasa4, Smg8,
Slc12a2, Miip, Rhbdl2, Dact1, Aimp2, Dtd2, Rsrp1, Dusp15, Trip6, Eya1, C1qbp, G3bp2, Nppc, Pde4b, Hoxd1, Dnaaf10, Gls, Ptgfrn, Ttc9c, Trappc3, Gdpd3, Cadm1, Themis2, Kctd13, Prkab1,
Trappc4, Ston1, Kcnk5, Ppp1r3f, Slc11a2, Atf7ip, Naa12, Icosl, Larp4b, Mtss2, Mis18a, Ptk2, Lrfn1, Sntg1, Tcfl5, Wbp11, Myl12a, Crlf3, Cracd, Kctd8, Csnk1e, Echdc2, Copg1, Kazald1, Gpkow,
Mettl27, Ctnna3, Ctcfl, Pold1, Pradc1, Trpc1, Trip13, Abhd12b, Abce1, Tbx20, Rasgef1c, Asprv1, Riok2, Zcchc9, Gnai2, Pias2, Tube1, Derpc, Camkk1, Acer2, Ndrg3, Mrpl1, Tcf4, Cbl, Fam221a,
Syne3, Nme1, Scpep1, Guf1, Btbd10, Edn3, Dcdc2b, Resf1, Ascl4, Ehd3, Spata18, Ywhaz, Cul4b, Cgnl1, Slc50a1, Chmp5, Rprd1b, Cetn4, Basp1, Rigi, Rab15, Laptm5, Grhpr, Trpm5, Scn9a,
Pum1, Tmem151a, Tex12, Samd10, Ttll9, Vdac3, Mfsd6l, Pklr, Igfn1, Mccc1, Zdhhc4, Gm9958, Cdk5rap2, Micall2, Apobec3, Pecr, Pth1r, Pus3, Rbx1, Lrp5, Cercam, Mgat4b, Rabl6, Triqk, Hesx1,
Gapdh, Micu1, Sfi1, Prodh, Nlrx1, Dbn1, Frs3, Elmod2, Pnpla8, Sec11a, Mark1, Ndufaf2, Pafah1b1, Gtpbp6, Xrcc4, Spryd3, Lsm5, Slc35a3, Ehmt1, Tpr, Ppm1m, Bok, Gfod2, Cdc16, Angptl6,
Rps27l, Plagl2, Prkn, Cog1, Tor3a, Pstpip2, Cryab, Scand1, Ropn1l, Cntd1, Smyd3, Srrm1, Tex261, Rabep1, Cyp39a1, Tbc1d7, Gsk3b, Camk1d, Mdc1, Emc8, Plxnb1, Aars2, Phf10, Rprml, Dab2,
Castor2, Ganab, Pcdh7, Abcb4, Tns2, Ankib1, Fbxl9, Nsun5, 5730507C01Rik, Ccdc172, Myo15a, Jade1, Mansc4, Klhl24, Pdcl3, Hdac1, Csmd1, Pcbp2, Mark2, Sfmbt1, Ccdc62, Eml6, Il11, Iffo1, Ptchd4,
Timp3, Chst8, Cenpc1, Gm43552, Map3k6, Trappc6b, Cxcl12, Fgf12, Zcchc14, Gpat3, Slc19a2, Relt, Pih1d2, Tbata, Vdac1, Immp1l, Zfp90, Psma4, Rpl27a, Mxd4, Tbc1d22b, Mybbp1a, Tnc, Btbd6, Trmt2a,
Rtel1, Phtf2, B4galt5, Larp1, Ttk, Marveld3, Sntb2, Ehmt2, Igf2bp3, Ccnjl, Mylpf, Zfp558, Cfap299, Ddi2, Zdhhc9, Igfbp2, Snrnp70, Nphp1, Arap1, Ndufaf3, Slc17a6, Sh3bgrl2, Fhl3, Med4, Dhrs1,
Myo5c, Ptprs, Chd1, Itgb5, Wipf2, Slc25a1, Tecpr2, Unc119b, Polr3b, Meis3, Elovl1, Ddost, Ap5m1, Ly6k, Mterf4, Comtd1, Gcn1, Psmd1, Shisal2a, Itgbl1, Uri1, Orc3, Api5, Far1, Tro,
Grb14, Pacsin2, Anp32e, Ddx47, Pde1c, Ssc5d, Apbb1ip, Mrrf, Asl, Tex14, Wipf1, Cemip, Ubfd1, Xpnpep3, Suds3, Cyp2w1, Obsl1, Wif1, Bod1l, Rpf1, Ccdc136, Limk1, Zranb3, Sart3, Gtf3c6,
Gm10190, Hcn3, Zfp385c, Mfrp, Rnf31, Zfp703, Tmem63a, Tmem238, Sp4, Spry4, Pds5b, Rundc1, Fadd, Stxbp3, Itfg1, Dkk1, Rsrc2, Pacc1, Pank1, Aatf, Zfx, Onecut1, Slc1a1, Slc22a12, Zfp467,
Emc7, Gstz1, Doc2a, Sema4b, Rwdd1, Adamts15, Spopl, Nudcd1, Slc25a46, Rassf1, Trip11, Htr4, Prpf19, Armh1, Ipo7, Hs3st2, Lrp8, Cdk12, Abcd3, Dennd6b, Timm21, Snx14, Dnph1, Mlh1, Slc7a4,
Sox8, Rbpms, Grm4, Usp53, Parp8, Olig2, Olfml3, Zdhhc5, Pgm2l1, Srrt, Map1b, Rrm2, Slc26a10, Kcnq4, Noxo1, Mrtfa, Arhgef2, Cfap210, Erp44, Elk4, Il9r, Rnd3, Rnf144a, Fbxl14, Ube2q1,
Rinl, Marchf1, Tmem216, Trmt1, Bmal2, Phf19, Azin2, Tacc1, Tns1, Smad6, Ythdf1, Atp2a2, Bcl9, Zfp451, Klf13, Lrp12, Iqcg, Rap1a, Prkag3, Septin11, Extl3, Ddx54, Rnls, Asxl3, Kcnt1,
Strn4, Ark2n, Taf6l, Nr4a3, Zfp689, Cant1, Sec22a, Dstn, Rprm, Zbtb8b, Cracr2b, Dpy19l1, Otub1, Zfp36l2, Wdr48, Zscan29, Sdf2, Fut8, Hectd3, Kpna6, Ugt3a2, Manbal, Psme3, Aebp1, Gaa,
Rhpn2, Mcmbp, AU041133, Calm2, Ucp1, Rnf207, Rhbdd2, Enc1, Dpysl3, Prorsd1, Mturn, Sirt2, Slc35b3, Stard13, Uaca, Lrrc40, Adgrl1, Bpnt2, Tlr5, Usf2, Lgals12, H2-M5, Ltbp1, Eif5b, Kif22,
Rpl9, Brpf3, Gin1, Sec16a, Fbxo21, Msantd2, Dhx33, Nrip1, Commd8, Mettl22, Gsto1, Sin3b, Desi1, Ercc4, Tfap2c, Sergef, Ncbp2, Map3k2, Tyw3, Fbxo6, Plekhg2, Zswim5, Abcf2, Gm9922, Ptgs1,
Dnajb11, Slc5a5, Zfp423, Anapc5, Ntng1, Cybrd1, Tspan12, Wdr53, Sdhaf4, Nob1, Tbx15, Tomm34, Zc3hav1l, Zdhhc1, Grm8, Gm10401, Tmem44, Psmd4, Gas6, Garin5a, Dip2a, Rps8, Gpatch1, Vwa3b, Hpgd,
Mcrip2, Syce3, Hnrnpr, Zbtb1, Cmpk1, Snx21, Tfeb, Hnrnpa3, Ggcx, Usp30, Atp13a3, Prr14, Echdc3, Amdhd1, Dpys, Smim33, Sack1f, Utp15, Cyb5a, Mtfr2, Fam78b, Eid2b, Crip1, Rabgef1, Pigu,
Rhcg, Mims2, Arid1b, Farp2, Pogk, Scrib, Cdyl2, Rpl13, Bad, Bend7, Heatr5a, Nrp1, Lhx1, Gramd1b, Chrd, 3110070M22Rik, Selenon, Phf12, Prr3, Fst, Cplx3, Fnbp1, Ung, Fzd4, Ap5z1,
Nop14, Sema4a, Slc18a2, Nfatc2, Stk11, Skic2, Tsen34, Anapc15, Fndc1, Itprid2, Arhgef5, Immp2l, Gm21738, Tbc1d10c, Ap1g1, Slc7a1, Thbs3, Slc1a7, Extl2, Stkld1, Nsun7, Fam171b, Gm43517, Ica1, Tnrc18,
Srp9, Grid2, Atp2b2, Coro1a, Psat1, Gk5, Gcsh, Polh, Txn2, Ube2z, Rpl22, Tmem266, Pbld1, Hyi, Plec, Cltc, Zfp512b, Neurog3, Faf2, Dpf2, Atp6v0a2, Lgr6, Gpha2, Polr2a, Gba2,
Sbspon, Ccdc18, Cog6, Rela, Tsnaxip1, Ppp1r3d, Ttc5, Setd6, Tnip1, Atad2b, Sv2c, Khsrp, Ksr2, Sema4d, Ccdc92b, Trim7, Foxo4, Snx29, Ak4, Cops4, Tsacc, Pomgnt2, Gm9903, Gmeb1, Rasgrf1,
Rec8, B3gat1, Tsen54, Optn, Erg28, Gli3, Zw10, Cryba4, Coro1b, Tmem161a, Fhl2, Tbc1d25, Ift56, 6430548M08Rik, Sel1l, Snapin, Zhx1, Loxl3, Acot13, Krt5, Lman1, Trim45, Habp4, Dusp9, Cdc42bpb,
Anks3, Lrig1, Chchd4, Slc9a8, Sphk2, Rnd2, Tspan2, Psmg2, Ccdc28a, Ssrp1, Eif4g2, Cnksr3, Slc26a6, Ipo5, Vma22, Nudt21, Trim36, Arrb1, Arhgef4, Lhx6, Enpp2, Myo19, Nav1, Hoxa9, Ptpn12,
Nbea, Osr2, Fam174a, Hpd, Hdhd5, Csnk2b, Ogfod2, Ferry3, Rapgef2, Grid2ip, Trabd2b, Slc44a1, Cavin3, Tbx3, Bnip3l, Gm5784, Strip2, Nup88, Cbs, Tenm4, Get4, Grk3, Hif1a, Erc1, Rnf121,
Tgfb1, Vps35, Anxa6, Pnp, Ppa2, Washc1, Anapc13, Ncoa4, Mmachc, Zfp707, Rnf40, Akap12, Park7, Snrpd2, Akain1, Tcp11, Kbtbd8, Med19, Rrm1, Sec62, Camsap2, Pcyt2, Hsp90aa1, Mettl21a, Tmem209,
Esrrg, Henmt1, 4833439L19Rik, Dennd5a, Ola1, Gatd3a, Trpm2, Fbxl16, Trib2, Atp2b1, Adcy9, Slc25a11, Mboat7, Mt3, Limd1, Sars1, Ache, Ntn3, Wnt5b, Atg4c, Abcc6, Baz2b, Nup153, Kif2b, Ppm1d,
Elp4, Spaca9, Ippk, Arrdc3, Stk10, Ebf3, Dctn4, Trim41, Rbsn, Mrpl34, Ablim1, Polr2j, Zfp157, Gm37988, Mageb3, Nmnat3, Med11, Rab2b, Tmem184a, Serp2, Zup1, Zfp422, Zranb1, Nherf2, Nsl1,
Cmtm4, Tshr, Zfp882, 2700049A03Rik, Myo10, Nomo1, Iars1, Cacna1s, Rbpms2, Tmem235, Mki67, Slc5a3, Tinagl1, Smim10l1, Zbtb49, Dtx1, Taco1, Atp6v0d1, Mapk14, Tmf1, Tmem19, Ehd2, Mllt6, Creb3, Ei24,
Sucla2, Prokr2, Ezh1, B9d2, Tax1bp3, Nr0b1, Gm20422, Dcph1, H2-Q1, Atp7a, Rgs9bp, Zfp655, Zmym2, Tyw5, Scai, Tcerg1l, Ube2f, Zfp354a, Nnat, Arfip1, Fbxl7, Nrp2, Cd37, Cdk5r1, Rbm47,
Trappc6a, Syt7, Scx, Lrrcc1, Wdr54, Nr4a2, Lcor, Gdf7, Tbc1d22a, Txndc11, Ubap2, Lztfl1, Bach1, Ccdc125, Sec24d, Trim14, Vcpkmt, Kif5b, Zfp101, Pld1, Ndufv1, Pagr1b, Errfi1, Aen, Rgl1,
Kdelr1, Atrnl1, Chmp7, Pithd1, Papss1, Rnf145, Cep135, Dtymk, Cc2d1a, Ift20, Sapcd2, Hmga2, Artn, Nyap1, Smpd2, Zfp553, Dusp13, Ace, Cd63, Hoxc4, Ndufv2, Medag, Atp5f1b, B2m, Notum,
Lep, Gtpbp2, Ccdc150, Wfikkn2, Polg2, Lss, Golga2, Phc3, Plekha3, Cfap20, Ap2b1, Iqank1, Ramp2, Them7, Vps18, Gsto2, Irak3, Cdkn1b, Zfp319, Tmc5, Mdk, E130114P18Rik, Rnf26, Mydgf, Cct7,
Pcgf2, Tmem223, Il4i1, Trabd, Pnmt, Slc6a7, Nr2c2, Agfg2, Ccdc107, Ddx10, Slc25a40, AY074887, Gm28557, 2210016L21Rik, Narf, Fbln5, Paip2b, Fam13b, Nop58, Cfap54, Hoxa4, Sack1h, Samd1, Ephx3, Irak1,
Pex10, Hipk2, Mpc2, Hadh, Tagln, Rhof, Rtn4rl2, Faim, Hus1, Camkv, Sypl2, Plau, Snapc4, Lyrm1, Zfp386, Nmnat1, Rasl11b, Ano2, Dpp9, Pdss1, Mecr, Ednrb, Dkk3, Cpz, Tepsin,
Eva1c, Ccs, Por, Ubb, Rbm48, Krtcap2, Cops5, Zrsr2-ps1, Fmnl1, Kcnc4, Rasal1, Usp6nl, Rnf114, Vps33a, Rpl28, Dnah17, Tbxa2r, Csrp1, Scamp2, Fgfr2, Slc22a23, Kcnj4, Macir, Gmcl1, Eif4a2,
Zbtb47, Ush1g, Map2k5, Atp6v1b2, Paip2, Tgif2, Snx2, Acvr1b, Rps6ka2, Ints5, Fancc, Fdxr, Zbtb41, Socs7, Arpc3, Mrpl10, Slc5a6, Gm266, Aacs, Rubcn, Slc6a4, Nrep, Ttc41, Htr1b, Qpctl,
Phkb, Tap2, Apcdd1, Rad50, Uqcc4, St13, Enoph1, Uqcc5, Gfra2, Eif2b4, Dnmt3a, Phf14, Arih1, Tnfrsf22, Zfp64, Zdhhc3, Myo1d, Pold2, Zfp819, B9d1, Itm2b, Ggct, Sowahb, Nckipsd, Dst,
Cfap97, Mrps34, E2f2, Limch1, Tmem121, Cstf1, Dnajc5g, Lzts2, Lrrc8c, Supt6, Ccdc59, Ocrl, Cenpb, Klhl7, Dhx40, Rbpjl, Nacc2, Sdf2l1, Evi5l, Map2k2, Gipc1, Osbp2, Eif3b, Mrpl58, Jdp2,
Lrsam1, Kmt2a, Prdx4, Pnkp, Palm, Hspa5, Pde4c, Tradd, Ptbp1, Fgf18, Nr1h2, Hpcal4, Dmrta2, Grifin, Nit2, Col27a1, Wdr47, Aurka, Rtn4ip1, Wrnip1, Hmgcll1, Anapc2, Myh11, Dnai2, Stat5b,
Foxj2, Gdf11, Fam20c, Grin2b, Ddx50, Suclg1, Gle1, Tor1a, Gtf2b, Amigo3, Calm3, Pabpc4, Spg7, Rpusd2, Bspry, Ctsh, Adgra2, Casp3, Slc6a8, Glcci1, Bcl6b, Zfyve28, Itsn2, Cnn2, Kctd5,
Kdm5b, Fdps, Cry1, Alg6, Pcsk4, Ccdc88a, Zfp664, Azin1, Utp4, Zfp740, Acat2, Hook1, Six1, Hrob, Brpf1, Zdhhc21, Sbds, Celsr2, Mtmr6, Upp1, Mterf1b, Mmp11, Zfp691, Atp8b5, Acer3,
Fkrp, Atosb, Fam53a, Asb4, Pals2, Tmx4, Dgat1, Nlgn2, Zbtb44, Pde1b, Ddhd1, Taok3, Shoc2, Inpp4a, Klhdc9, Srp19, Uggt1, Pex1, Matn4, Rhbg, Stambp, Ncf4, Phf11, Gne, Mutyh,
Tal1, Prpf8, Topbp1, Cdc123, Nckap5, Fcor, Ca2, Plaur, Lman2, Asic3, Cab39l, Mipol1, Csf1, Fam98c, Akt2, Dmpk, Mat2b, Psmb4, Slc38a1, Agap3, Mapre2, Cryl1, Il6ra, Tmem70, Rnf25,
Rhbdf2, Snrnp40, Peg3, Synj2bp, As3mt, Als2cl, Sugct, Rere, Matr3, Vgll3, Sugp2, Mterf1a, Dzip1l, Sae1, Tmx3, Trpc4, Scn8a, Zfpm2, Smc3, Fbxo2, Kbtbd12, Spsb1, Gsdmd, Exosc10, Txlna,
Slc52a2, Chaf1a, Xntrpc, Arfgef1, Snrpd3, Arhgef18, Syk, Gm3625, Fuz, Mapk13, Sct, Fmnl3, Cinp, Cers5, Hgs, Klhl13, Hic1, Mmgt2, Efcab6, Plekhg5, Bcap31, Kxd1, Gprc5c, Pkd1, Sim1,
Pheta1, Rmi2, Tspo, Usp43, Ndufa5, Ptpn9, Sh2b3, Tigd5, Tex15, Grin1, Zfp629, Polr1d, Engase, Bhlha15, Prss48, Dnajb4, Vps36, Arhgef40, Socs6, Nek3, Dxo, Pex12, Fhod1, Fer1l6, Abhd3
